ZNF550 (zinc finger protein 550)
Homo sapiens, ChEA3 tissue library, fibroblast

Content: genes co-expressed with the factor in samples of this tissue

Co-expressed genes (300):
RP11-950K24.2, RP1-288M22.1, SFPQP1, CYCSP25, AC013403.13, ZNF207, CYCSP28, PGPEP1L, CYP4Z2P, SSX2, ZNF844, CTD-2235C13.1, RP11-46I8.1, OOSP1P2, ZMYND19P1, RP11-362F19.2, NDFIP1P1, ZNF549, ANKRD44, ARID4B, RGPD5, MGA, TBX6, MILR1, CDKL5,
OFD1P6Y, KIR3DX1, HMGB3P2, SHPRH, ATAD2B, HSPA8P15, STAC2, ZNF154, SRGAP3, RP11-5G18.2, IRGQ, ZNF585A, NME6, RP1-102E24.1, LCOR, BCAP31P2, CYP4F11, HMGB1P36, ZNF562, ARIH2OS, RP1-283E3.4, RP11-58E21.1, TET2, CYCSP34, RP11-861E21.3,
BOLA2P1, PTBP2, IKZF3, RLF, BNIPL, CYP17A1, NDUFB1P1, AC156455.2, ZBTB37, GPR132, RP11-791G16.2, RP11-253I19.4, RP11-19G24.1, NVL, RP11-805L22.2, MYT1L, USP47, FAM227A, ZFP14, ZNF451, ZNF776, MARCHF1, RNFT2, DGKB, NLRP12,
MORF4L1P6, SOX7, MTPAP, RP11-403D15.1, TRGV9, TAS2R4, ZNF274, ATP1A4, EPHA10, TMEM40, SLC25A6P5, GDAP2, NOL9, ZNF470, INTU, SCN3B, CTD-2554C21.2, PTGES3L, GNG7, EPM2AIP1, DHODH, MAPT, TOGARAM2, GIMAP2, KCNB1,
HSD17B2, ABCB9, HYCC2, RIMS2, NPHS1, CCL22, EPB41L4A, CSMD3, OR7E94P, AC063976.7, RPS6KL1, TECRL, FRRS1L, GRIN3B, GPR65, ZNF445, RP11-124D9.1, ZNF91, CCDC122, ALG1L11P, CACNG8, ZNF169, SSX2B, FAM221A, ZBTB8B,
CEP85L, ZNF594, BOLL, PCDHA10, C6orf141, GPR12, RP11-301M17.1, OPRD1, SEC14L6, HAPSTR1, RBSN, TAF8, RNF125, ZNF627, HMGN2P22, TMPRSS11BNL, ZNF850, ZNF419, CTRC, MAB21L3, WNT9B, ASPA, ZFR, CCDC144BP, RLIM,
ZNF124, N4BP2L2, CTCFL, ZNF791, CYCSP26, LAX1, RP11-428G5.7, RP11-277I20.2, CYP4F8, PARD6G, FUT1, HMGN2P28, XRRA1, RP11-795H16.2, ANKLE1, ZNF721, CSTF1, RUFY3, RP11-52B19.10, PCDHA9, MATR3, SYTL1, LILRA2, XKR9, PTEN,
KCNH6, KRT8P3, PDHX, PTK6, CYP1A2, ALG1L9P, ZNF674, CHD9, TMEM145, AFG2A, PTPN7, TMEM45A, SLC33A1, HSPB3, FYB2, FTO, PPP6R3, ZNF793, FASLG, BIRC6, UBQLNL, SLC47A1, ZNF665, SLC19A3, AC010980.2,
SRSF3, NIBAN3, CREBRF, SF3B1, CEACAM22P, CCDC30, MAST1, GPR173, DMAC2L, SLC60A2, LRIG2, ZNF432, SLC26A8, DNAH14, RP11-561C5.7, UTP6, NOS2P3, KARS1P2, HSPA4L, PLEKHA8P1, RD3, ARID5B, CTC-359D24.3, DMTF1, TRPM6,
EFCAB6, CEACAM8, SPMIP8, DHFR2, CLASP2, DOCK8, STKLD1, KHDC4, STK33, NPAP1P2, ZNF37BP, ZNF292, BTNL9, MDM4, VWA5B1, H2AZP1, ATCAY, RP11-2I17.1, ZNF7, COX6CP11, APPBP2, ANKEF1, KCNA7, ZNF843, ANKRD45,
GSDMA, C2CD4A, PLEKHH1, CACUL1, MTO1, MEFV, CFAP97D1, HOATZ, SLC4A8, GRM5, BLOC1S6, SLC9B1, CD46P1, BBIP1, COX18, RP3-468K18.6, SFTPB, CSNK1G1, ARHGAP42P5, SFMBT1, SMAD2, NOPCHAP1, HAMP, RO60, VAV1,
ETF1P2, NRXN1, ADRB3, ZNF543, CYP3A43, APC, RP11-23F23.3, NAP1L6P, KLRD1, NKTR, FAM74A4, ABHD18, AEN, TOR1AIP2, IL10, FCAR, ZCCHC8, ZNF557, LDHAL6CP, RP11-100G15.12, LRRC37A5P, POU2AF1, DCDC1, ANKRD62, OLA1P2
